# SB-278539

Organism: Homo sapiens
Source: Probes & Drugs

Targets (7):
- PIK3CA (phosphatidylinositol-4,5-bisphosphate 3-kinase catalytic subunit alpha): inhibitor; biochemical pActivity 6.76
- PIK3CG (phosphatidylinositol-4,5-bisphosphate 3-kinase catalytic subunit gamma): inhibitor; biochemical pActivity 5.93
- CSNK1D (casein kinase 1 delta): inhibitor; biochemical pActivity 6.19
- FLT3 (fms related receptor tyrosine kinase 3): inhibitor; biochemical pActivity 5.92
- CSNK1E (casein kinase 1 epsilon): inhibitor; biochemical pActivity 5.77
- MAPK14 (mitogen-activated protein kinase 14): inhibitor; biochemical pActivity 6.91
- MAPKAPK2 (MAPK activated protein kinase 2): inhibitor; biochemical pActivity 7.14
